# Dendritic cells, Thyroid

Organism: Homo sapiens
Source: singleCellBase
Tissue: Thyroid

Markers, PMID 30517642 (1):
- THBD (thrombomodulin)

Papers: Insights Into Local Orbital Immunity: Evidence for the Involvement of the Th18 Cell Pathway in Thyroid-Associated Ophthalmopathy
